Organism: Homo sapiens
Source: Gene Ontology annotations
Aspect: biological process
Evidence codes: IBA biological aspect of ancestor; IDA direct assay; IEA electronic annotation; IGI genetic interaction; IMP mutant phenotype; ISS sequence or structural similarity; TAS traceable author statement

Genes annotated directly (25):
- APCS (amyloid P component, serum): involved in, TAS PMID:10972085
- BBS10 (Bardet-Biedl syndrome 10): acts upstream of or within, IMP PMID:20080638 | involved in, IEA; IBA
- BBS12 (Bardet-Biedl syndrome 12): acts upstream of or within, IMP PMID:20080638 | involved in, IEA; IBA
- CCT2 (chaperonin containing TCP1 subunit 2): acts upstream of or within, IMP PMID:20080638
- CLU (clusterin): involved in, IDA PMID:17412999
- DNLZ (DNL-type zinc finger): involved in, IDA PMID:33857516; IBA
- HOPX (HOP homeobox): involved in, IDA PMID:10811660
- HSP90AA1 (heat shock protein 90 alpha family class A member 1): involved in, IDA PMID:15644312; IEA
- HSP90AB1 (heat shock protein 90 alpha family class B member 1): involved in, IDA PMID:10811660; IEA
- HSP90AB3P (heat shock protein 90 alpha family class B member 3, pseudogene): involved in, IEA
- HSPA1A (heat shock protein family A (Hsp70) member 1A): involved in, IDA PMID:10811660
- HSPA4 (heat shock protein family A (Hsp70) member 4): involved in, IDA PMID:15644312
- HSPD1 (heat shock protein family D (Hsp60) member 1): involved in, ISS
- LONP1 (lon peptidase 1, mitochondrial): involved in, IEA
- MKKS (MKKS centrosomal shuttling protein): involved in, IBA
- PET100 (PET100 cytochrome c oxidase chaperone): involved in, IBA
- PFDN6 (prefoldin subunit 6): involved in, IDA PMID:9630229
- PSMG1: involved in, IDA (has output proteasome core complex) PMID:16251969; IGI with PSMG2 (has output proteasome core complex) PMID:17189198; IBA
- PSMG2: involved in, IDA (has output proteasome core complex) PMID:16251969; IGI with PSMG1 (has output proteasome core complex) PMID:17189198
- PSMG3: involved in, IMP (has output proteasome core complex, alpha-subunit complex) PMID:17189198; IMP (has output proteasome core complex, alpha-subunit complex) PMID:30133132
- PTGES3 (prostaglandin E synthase 3): involved in, IMP PMID:10811660; IBA
- PTGES3L (prostaglandin E synthase 3 like): involved in, IBA
- RHBDF1 (rhomboid 5 homolog 1): involved in, IMP PMID:26109405
- SPMAP2 (sperm microtubule associated protein 2): involved in, TAS PMID:10747865
- TMEM35A (transmembrane protein 35A): involved in, IDA PMID:26875622; IMP PMID:26875622; IDA PMID:28445721; IDA PMID:32783947; 2 more

GO term: chaperone-mediated protein complex assembly
The aggregation, arrangement and bonding together of a set of components to form a protein complex, mediated by chaperone molecules that do not form part of the finished complex.
Identifier: GO:0051131
Synonyms: cellular chaperone-mediated protein complex assembly; protein complex assembly, multichaperone pathway
Parent terms: is a protein-containing complex assembly
